# priapism

Organism: Mus musculus
Source: Mouse Genome Informatics, Mammalian Phenotype annotations of single-gene genotypes

prolonged penile erection, often painful and without sexual desire

Genes whose perturbation gives this phenotype (11):
- Atp7a (ATPase, copper transporting, alpha polypeptide): Atp7a<Mo-blo>/Y PMID:1115218
- Otc (ornithine transcarbamylase): Otc<spf>/Y PMID:8750014
- Sptbn4 (spectrin beta, non-erythrocytic 4): Sptbn4<qv>/Sptbn4<qv>
- Serpinc1 (serine (or cysteine) peptidase inhibitor, clade C (antithrombin), member 1): Serpinc1<tm1Dwr>/Serpinc1<tm1Dwr> PMID:14592998
- Stam (signal transducing adaptor molecule (SH3 domain and ITAM motif) 1): Stam<tm1Sug>/Stam<tm1Sug> PMID:11340172
- Chy6: Chy6/Chy6<+> PMID:12644183
- Bmal1 (basic helix-loop-helix ARNT like 1): Bmal1<tm1Bra>/Bmal1<tm1Bra> PMID:21799179
- Hmga2 (high mobility group AT-hook 2): Hmga2<pg>/Hmga2<pg> PMID:14794889
- Usp14 (ubiquitin specific peptidase 14): Usp14<ax-J>/Usp14<ax-J> PMID:5855800
- Ada (adenosine deaminase): Ada<tm1Mw>/Ada<tm1Mw> PMID:18340377
- Ggt1 (gamma-glutamyltransferase 1): Ggt1<enu1>/Ggt1<enu1> PMID:9139708

Identifier: MP:0003415
Parent terms: is a abnormal penile erection
